FAR/SIP/STRIPAK complex
Sus scrofa, Gene Ontology annotations

A conserved protein phosphatase type 2A complex which contains a protein phosphatase type 2A, a protein phosphatase regulatory subunit, a striatin, an FHA domain protein and other subunits (at least six proteins). In fission yeast this complex negatively regulate the septation initiation network at the spindle pole body.

Identifier: GO:0090443
Synonyms: SIN inhibitory phosphatase (SIP) complex; SIN inhibitory phosphatase complex; SIP complex; striatin interacting phosphatase and kinase complex
Parent terms: is a protein-containing complex
Aspect: cellular component
Evidence codes: IBA biological aspect of ancestor; IEA electronic annotation; ISS sequence or structural similarity

Genes annotated directly (7):
- STRIP2 (striatin interacting protein 2): part of, IBA; IEA
- PPP2R1A (protein phosphatase 2 scaffold subunit Aalpha): part of, IEA; ISS
- STRN4 (striatin 4): part of, IBA
- STRIP1 (striatin interacting protein 1): part of, IBA; IEA
- PDCD10 (programmed cell death 10): part of, IBA; IEA
- STRN (striatin): part of, IBA
- PPP2CB (protein phosphatase 2 catalytic subunit beta): part of, IEA; ISS

Genes annotated directly: part of, IEA (6):
- CTTNBP2 (cortactin binding protein 2)
- CTTNBP2NL (CTTNBP2 N-terminal like)
- PPP2CA (protein phosphatase 2 catalytic subunit alpha)
- STK24 (serine/threonine kinase 24)
- SIKE1 (suppressor of IKBKE 1)
- STK26 (serine/threonine kinase 26)
